# tRNA-splicing ligase complex

Organism: Homo sapiens
Source: Gene Ontology annotations
Aspect: cellular component
Evidence codes: IBA biological aspect of ancestor; IDA direct assay; IEA electronic annotation; NAS non-traceable author statement

A protein complex that catalyzes the ligation of cleaved pre-tRNAs by directly joining spliced tRNA halves to mature-sized tRNAs by incorporating the precursor-derived splice junction phosphate into the mature tRNA as a canonical 3',5'-phosphodiester.

Genes annotated directly (8):
- DDX1 (DEAD-box helicase 1): part of, IDA PMID:21311021; IDA PMID:24870230; NAS PMID:24870230
- RTCB (RNA 2',3'-cyclic phosphate and 5'-OH ligase): part of, IDA PMID:21311021; IDA PMID:24870230; NAS PMID:24870230; IEA; 1 more
- RTRAF (RNA transcription, translation and transport factor): part of, IDA PMID:21311021; IDA PMID:24870230; NAS PMID:24870230; IBA
- TSLIG1 (tRNA splicing ligase complex subunit 1): part of, IDA PMID:24870230; NAS PMID:24870230; IDA PMID:38493148; IBA
- TSLIG2 (tRNA splicing ligase complex subunit 2): part of, IDA PMID:21311021; IDA PMID:24870230; NAS PMID:24870230; IEA; 1 more
- TSLIG3A (tRNA splicing ligase complex subunit 3A): part of, NAS PMID:24870230; IBA
- TSLIG3B (tRNA splicing ligase complex subunit 3B): part of, IDA PMID:21311021; IDA PMID:24870230; NAS PMID:24870230; IBA
- TSLIG3C (tRNA splicing ligase complex subunit 3C): part of, IBA

Identifier: GO:0072669
Synonyms: tRNA splicing ligase complex
Parent terms: is a intracellular protein-containing complex; is a catalytic complex
